PARP12 (Homo sapiens): relations recorded in MSigDB transcription factor motif sets

PARP12 has its expression controlled by IRF1; IRF7; IRF8; MAZ; REPIN1.